microRNA set: cysteine-type deubiquitinase activity (GO:0004843)
Species: Homo sapiens
Database: miEAA, GO Annotations indirect mature

microRNAs (1153):
hsa-miR-5585-5p, hsa-miR-4504, hsa-miR-1247-3p, hsa-miR-6787-3p, hsa-miR-7854-3p, hsa-miR-4442, hsa-miR-708-5p, hsa-miR-302e, hsa-miR-216a-3p, hsa-miR-642b-3p, hsa-miR-188-3p, hsa-miR-6788-5p, hsa-miR-2909, hsa-miR-142-5p, hsa-miR-182-5p, hsa-miR-6848-3p, hsa-miR-155-3p, hsa-miR-3124-3p, hsa-miR-4446-3p, hsa-miR-4312, hsa-miR-6072, hsa-miR-320a-3p, hsa-miR-17-5p, hsa-miR-6504-3p, hsa-miR-26a-2-3p,
hsa-miR-6131, hsa-miR-5692a, hsa-miR-548t-3p, hsa-miR-181a-2-3p, hsa-miR-629-3p, hsa-miR-7974, hsa-miR-219b-3p, hsa-miR-3613-3p, hsa-miR-4310, hsa-miR-4749-3p, hsa-miR-4674, hsa-miR-657, hsa-miR-1322, hsa-miR-95-5p, hsa-miR-6086, hsa-miR-1260b, hsa-miR-5584-3p, hsa-miR-4699-5p, hsa-miR-4789-3p, hsa-miR-127-5p, hsa-miR-6858-3p, hsa-miR-3691-3p, hsa-miR-3180-5p, hsa-miR-423-5p, hsa-miR-6744-3p,
hsa-miR-548ay-5p, hsa-miR-525-5p, hsa-miR-4475, hsa-miR-6507-5p, hsa-miR-127-3p, hsa-miR-101-3p, hsa-miR-6129, hsa-miR-548t-5p, hsa-miR-519b-3p, hsa-miR-374c-5p, hsa-miR-196a-5p, hsa-miR-513c-3p, hsa-miR-6859-5p, hsa-miR-4796-3p, hsa-miR-520c-5p, hsa-miR-373-5p, hsa-miR-149-5p, hsa-miR-573, hsa-miR-550a-5p, hsa-miR-4694-3p, hsa-miR-6809-3p, hsa-miR-1200, hsa-miR-6859-3p, hsa-miR-384, hsa-miR-6806-3p,
hsa-miR-302a-3p, hsa-miR-7703, hsa-miR-4670-3p, hsa-miR-6732-3p, hsa-miR-4728-5p, hsa-miR-4503, hsa-miR-548h-5p, hsa-miR-5571-3p, hsa-miR-4772-3p, hsa-miR-561-3p, hsa-miR-3619-3p, hsa-miR-506-3p, hsa-miR-548c-3p, hsa-miR-1321, hsa-miR-3666, hsa-miR-6761-5p, hsa-miR-548az-5p, hsa-miR-3606-3p, hsa-miR-3174, hsa-miR-100-5p, hsa-miR-6500-5p, hsa-miR-4433a-3p, hsa-miR-30c-1-3p, hsa-miR-503-5p, hsa-miR-3156-3p,
hsa-miR-518d-5p, hsa-miR-1250-3p, hsa-miR-6843-3p, hsa-miR-3672, hsa-miR-3125, hsa-miR-6846-3p, hsa-miR-4663, hsa-miR-3622b-3p, hsa-miR-548aw, hsa-miR-1323, hsa-miR-4768-5p, hsa-miR-541-3p, hsa-miR-362-5p, hsa-miR-6849-3p, hsa-miR-3179, hsa-miR-5187-3p, hsa-miR-3170, hsa-miR-583, hsa-miR-933, hsa-miR-302d-3p, hsa-miR-5581-3p, hsa-miR-6795-5p, hsa-miR-3180, hsa-miR-26a-5p, hsa-miR-4466,
hsa-miR-6126, hsa-miR-1343-3p, hsa-miR-7-1-3p, hsa-miR-1276, hsa-miR-200c-5p, hsa-miR-4764-3p, hsa-miR-7162-3p, hsa-miR-3927-3p, hsa-miR-144-3p, hsa-miR-6791-3p, hsa-miR-3156-5p, hsa-miR-1294, hsa-miR-1246, hsa-miR-6818-3p, hsa-miR-6732-5p, hsa-miR-6836-3p, hsa-miR-5699-3p, hsa-miR-6866-5p, hsa-miR-519d-3p, hsa-miR-570-3p, hsa-miR-4252, hsa-miR-103a-3p, hsa-miR-6506-5p, hsa-miR-6826-3p, hsa-miR-6516-5p,
hsa-miR-4704-3p, hsa-miR-650, hsa-miR-7111-5p, hsa-miR-3144-3p, hsa-miR-330-3p, hsa-miR-19b-3p, hsa-miR-4671-3p, hsa-miR-655-3p, hsa-miR-4649-3p, hsa-miR-1193, hsa-miR-4777-5p, hsa-miR-451b, hsa-miR-623, hsa-miR-1271-3p, hsa-miR-4705, hsa-miR-6127, hsa-miR-6816-5p, hsa-miR-29b-3p, hsa-miR-520g-3p, hsa-miR-30e-5p, hsa-miR-3674, hsa-miR-196a-3p, hsa-miR-25-3p, hsa-miR-29c-5p, hsa-miR-4731-3p,
hsa-miR-383-3p, hsa-miR-638, hsa-miR-186-5p, hsa-miR-4799-5p, hsa-miR-661, hsa-miR-4434, hsa-miR-6883-5p, hsa-miR-6852-5p, hsa-miR-23c, hsa-miR-766-5p, hsa-miR-4493, hsa-miR-4778-3p, hsa-miR-5682, hsa-miR-664b-5p, hsa-miR-3196, hsa-miR-5093, hsa-miR-412-3p, hsa-miR-4534, hsa-miR-6845-3p, hsa-miR-5591-3p, hsa-miR-98-5p, hsa-miR-877-5p, hsa-miR-320d, hsa-miR-1185-1-3p, hsa-miR-200c-3p,
hsa-miR-6867-5p, hsa-miR-6078, hsa-miR-1273h-3p, hsa-miR-6720-5p, hsa-miR-7154-3p, hsa-miR-5694, hsa-miR-558, hsa-miR-8069, hsa-miR-3622a-3p, hsa-miR-377-3p, hsa-miR-4682, hsa-miR-513c-5p, hsa-miR-1292-3p, hsa-miR-580-3p, hsa-miR-7157-5p, hsa-miR-6835-3p, hsa-miR-219a-2-3p, hsa-miR-1226-3p, hsa-miR-4755-5p, hsa-miR-130a-5p, hsa-miR-4465, hsa-miR-548g-3p, hsa-miR-4696, hsa-miR-4667-3p, hsa-miR-4460,
hsa-miR-520d-5p, hsa-miR-148a-3p, hsa-miR-6849-5p, hsa-miR-181b-5p, hsa-let-7g-5p, hsa-miR-4652-5p, hsa-miR-593-3p, hsa-miR-302b-3p, hsa-miR-6722-3p, hsa-miR-125b-2-3p, hsa-miR-6798-5p, hsa-miR-4735-5p, hsa-miR-8055, hsa-miR-4692, hsa-miR-5189-5p, hsa-miR-516b-5p, hsa-miR-3065-5p, hsa-miR-181d-5p, hsa-miR-4327, hsa-miR-1262, hsa-miR-4725-3p, hsa-miR-4650-3p, hsa-miR-376a-5p, hsa-miR-520g-5p, hsa-miR-449c-3p,
hsa-miR-130a-3p, hsa-miR-4667-5p, hsa-miR-5580-3p, hsa-miR-513a-5p, hsa-miR-4482-3p, hsa-miR-548e-5p, hsa-miR-92a-2-5p, hsa-miR-5589-3p, hsa-miR-376a-2-5p, hsa-miR-6790-3p, hsa-miR-141-3p, hsa-miR-2682-3p, hsa-miR-5589-5p, hsa-miR-3922-5p, hsa-miR-3681-3p, hsa-miR-548am-5p, hsa-miR-5687, hsa-miR-520f-3p, hsa-miR-222-3p, hsa-miR-635, hsa-miR-379-3p, hsa-miR-371a-5p, hsa-miR-6831-5p, hsa-miR-302b-5p, hsa-miR-3671,
hsa-miR-580-5p, hsa-miR-1182, hsa-miR-32-5p, hsa-miR-5584-5p, hsa-miR-4446-5p, hsa-miR-4760-3p, hsa-miR-140-3p, hsa-miR-8054, hsa-miR-612, hsa-miR-5002-3p, hsa-miR-4798-3p, hsa-miR-211-5p, hsa-miR-6811-3p, hsa-miR-3688-3p, hsa-miR-4487, hsa-miR-328-5p, hsa-miR-4271, hsa-miR-4770, hsa-miR-541-5p, hsa-miR-539-3p, hsa-miR-4500, hsa-miR-6130, hsa-miR-523-5p, hsa-miR-548x-5p, hsa-miR-4455,
hsa-miR-4776-3p, hsa-miR-93-3p, hsa-miR-149-3p, hsa-miR-4316, hsa-miR-137-3p, hsa-miR-329-3p, hsa-miR-2392, hsa-miR-4753-5p, hsa-let-7a-2-3p, hsa-miR-552-5p, hsa-miR-106b-5p, hsa-miR-665, hsa-miR-23a-5p, hsa-miR-574-5p, hsa-miR-3149, hsa-miR-4659a-3p, hsa-miR-6874-5p, hsa-miR-522-5p, hsa-miR-548ax, hsa-miR-320b, hsa-miR-3646, hsa-miR-6820-3p, hsa-miR-514b-3p, hsa-miR-4275, hsa-miR-6807-5p,
hsa-miR-6829-3p, hsa-miR-3187-5p, hsa-miR-548f-5p, hsa-miR-545-5p, hsa-miR-4270, hsa-miR-335-3p, hsa-miR-877-3p, hsa-miR-223-5p, hsa-miR-3692-5p, hsa-miR-4516, hsa-miR-3919, hsa-miR-191-5p, hsa-miR-30a-5p, hsa-miR-5186, hsa-miR-885-3p, hsa-miR-370-3p, hsa-miR-4709-3p, hsa-miR-708-3p, hsa-miR-6754-3p, hsa-miR-3685, hsa-miR-424-5p, hsa-miR-1199-5p, hsa-miR-195-5p, hsa-miR-4701-5p, hsa-miR-3130-5p,
hsa-miR-5572, hsa-miR-5088-5p, hsa-miR-378g, hsa-miR-532-5p, hsa-miR-4701-3p, hsa-miR-548i, hsa-miR-3675-5p, hsa-miR-4264, hsa-miR-1301-3p, hsa-miR-6757-3p, hsa-miR-4439, hsa-miR-4802-3p, hsa-miR-6507-3p, hsa-miR-512-3p, hsa-miR-1295b-5p, hsa-miR-4272, hsa-miR-24-3p, hsa-miR-4755-3p, hsa-miR-3681-5p, hsa-miR-6783-5p, hsa-miR-7153-5p, hsa-miR-6754-5p, hsa-miR-411-3p, hsa-miR-4763-3p, hsa-miR-1290,
hsa-miR-4524b-3p, hsa-miR-6851-5p, hsa-miR-130b-5p, hsa-miR-1-3p, hsa-miR-3123, hsa-miR-608, hsa-miR-31-5p, hsa-miR-500a-3p, hsa-miR-4263, hsa-miR-301b-3p, hsa-miR-298, hsa-miR-187-5p, hsa-miR-5088-3p, hsa-miR-1297, hsa-miR-3158-3p, hsa-miR-942-5p, hsa-miR-6885-5p, hsa-miR-5580-5p, hsa-miR-4293, hsa-miR-8083, hsa-miR-4303, hsa-miR-9-3p, hsa-miR-373-3p, hsa-miR-6808-5p, hsa-miR-500a-5p,
hsa-miR-193b-3p, hsa-miR-29c-3p, hsa-miR-548at-5p, hsa-miR-148b-3p, hsa-miR-5582-3p, hsa-miR-4786-5p, hsa-miR-548av-5p, hsa-miR-153-3p, hsa-miR-18a-5p, hsa-miR-185-3p, hsa-miR-876-5p, hsa-miR-7975, hsa-miR-511-3p, hsa-miR-6509-3p, hsa-miR-6893-5p, hsa-miR-23b-3p, hsa-miR-517b-3p, hsa-miR-637, hsa-miR-30c-2-3p, hsa-miR-150-5p, hsa-miR-605-5p, hsa-miR-6511a-5p, hsa-miR-4457, hsa-miR-6875-3p, hsa-miR-346,
hsa-miR-532-3p, hsa-miR-8063, hsa-miR-663a, hsa-miR-6804-5p, hsa-miR-4447, hsa-miR-587, hsa-miR-130b-3p, hsa-miR-92b-3p, hsa-miR-6822-5p, hsa-miR-23a-3p, hsa-miR-4420, hsa-miR-5708, hsa-miR-8068, hsa-miR-374b-3p, hsa-miR-6856-3p, hsa-miR-3190-5p, hsa-miR-5011-5p, hsa-miR-3139, hsa-miR-517c-3p, hsa-miR-6077, hsa-miR-19a-3p, hsa-miR-3944-5p, hsa-miR-192-3p, hsa-miR-652-3p, hsa-miR-6756-5p,
hsa-miR-3064-3p, hsa-miR-8066, hsa-miR-141-5p, hsa-miR-6073, hsa-miR-4282, hsa-miR-16-1-3p, hsa-miR-4476, hsa-miR-146a-5p, hsa-miR-4528, hsa-miR-4764-5p, hsa-miR-6731-3p, hsa-miR-4756-5p, hsa-miR-4540, hsa-miR-4769-3p, hsa-miR-6132, hsa-miR-1976, hsa-miR-548y, hsa-miR-4732-3p, hsa-miR-4747-5p, hsa-miR-183-5p, hsa-miR-337-3p, hsa-miR-520a-3p, hsa-miR-664a-5p, hsa-miR-1207-3p, hsa-miR-6873-5p,
hsa-miR-193b-5p, hsa-miR-548am-3p, hsa-miR-200b-3p, hsa-miR-3116, hsa-miR-5698, hsa-miR-34b-3p, hsa-miR-3126-3p, hsa-miR-940, hsa-miR-143-5p, hsa-miR-4297, hsa-miR-6768-3p, hsa-miR-5006-3p, hsa-miR-6718-5p, hsa-miR-3606-5p, hsa-miR-1271-5p, hsa-miR-4772-5p, hsa-miR-6836-5p, hsa-miR-3155b, hsa-miR-485-3p, hsa-miR-4456, hsa-miR-342-3p, hsa-miR-548aq-3p, hsa-miR-450a-2-3p, hsa-miR-4436b-5p, hsa-miR-4273,
hsa-miR-4422, hsa-miR-548f-3p, hsa-miR-548n, hsa-miR-524-5p, hsa-miR-6771-3p, hsa-miR-20a-5p, hsa-miR-129-5p, hsa-miR-4676-5p, hsa-miR-377-5p, hsa-miR-15a-5p, hsa-miR-4757-5p, hsa-miR-6840-3p, hsa-miR-887-5p, hsa-miR-548aj-3p, hsa-miR-4714-3p, hsa-miR-6828-5p, hsa-miR-181b-3p, hsa-let-7d-5p, hsa-miR-4753-3p, hsa-miR-892a, hsa-miR-202-3p, hsa-miR-3913-5p, hsa-miR-4255, hsa-miR-654-5p, hsa-miR-548as-5p,
hsa-miR-4668-5p, hsa-miR-15a-3p, hsa-miR-8089, hsa-miR-5002-5p, hsa-let-7a-5p, hsa-miR-624-3p, hsa-miR-5001-3p, hsa-miR-6080, hsa-miR-7161-3p, hsa-miR-885-5p, hsa-miR-3978, hsa-miR-197-3p, hsa-miR-372-3p, hsa-miR-6760-5p, hsa-miR-4524b-5p, hsa-miR-6785-5p, hsa-miR-8080, hsa-miR-658, hsa-miR-216a-5p, hsa-miR-6134, hsa-miR-875-3p, hsa-miR-4698, hsa-miR-6133, hsa-miR-5590-3p, hsa-miR-146b-5p,
hsa-miR-4260, hsa-miR-30c-5p, hsa-miR-6894-3p, hsa-miR-221-5p, hsa-miR-4803, hsa-miR-320c, hsa-miR-873-5p, hsa-miR-6838-3p, hsa-miR-186-3p, hsa-miR-744-5p, hsa-miR-212-3p, hsa-miR-7846-3p, hsa-miR-1227-5p, hsa-miR-3202, hsa-miR-3943, hsa-miR-429, hsa-miR-301a-3p, hsa-miR-1827, hsa-miR-4739, hsa-miR-204-5p, hsa-miR-544b, hsa-miR-105-5p, hsa-miR-1255b-2-3p, hsa-miR-3160-3p, hsa-miR-2681-5p,
hsa-miR-152-3p, hsa-miR-6893-3p, hsa-miR-670-3p, hsa-miR-519c-5p, hsa-miR-1468-3p, hsa-miR-548ad-5p, hsa-miR-27b-3p, hsa-miR-3658, hsa-miR-497-5p, hsa-let-7i-5p, hsa-miR-943, hsa-miR-4795-3p, hsa-miR-1303, hsa-miR-4733-5p, hsa-miR-3910, hsa-miR-214-5p, hsa-miR-221-3p, hsa-miR-615-3p, hsa-miR-136-3p, hsa-miR-518f-5p, hsa-miR-4723-5p, hsa-miR-518e-5p, hsa-miR-6817-5p, hsa-miR-6762-5p, hsa-miR-4680-3p,
hsa-miR-1908-5p, hsa-miR-181b-2-3p, hsa-miR-4524a-5p, hsa-miR-5003-3p, hsa-miR-548o-5p, hsa-miR-5571-5p, hsa-miR-589-5p, hsa-miR-4251, hsa-miR-517a-3p, hsa-miR-3145-3p, hsa-miR-922, hsa-miR-643, hsa-miR-6847-3p, hsa-miR-548j-5p, hsa-miR-297, hsa-miR-128-1-5p, hsa-miR-5703, hsa-miR-1229-3p, hsa-miR-10a-5p, hsa-miR-20a-3p, hsa-miR-6734-3p, hsa-miR-218-2-3p, hsa-miR-329-5p, hsa-miR-466, hsa-miR-6832-3p,
hsa-miR-921, hsa-miR-514b-5p, hsa-miR-559, hsa-miR-153-5p, hsa-miR-4773, hsa-miR-202-5p, hsa-miR-106a-5p, hsa-miR-6751-3p, hsa-miR-875-5p, hsa-miR-548k, hsa-miR-363-3p, hsa-miR-548ao-5p, hsa-miR-342-5p, hsa-miR-3973, hsa-miR-3187-3p, hsa-miR-526b-3p, hsa-miR-92a-3p, hsa-miR-1252-5p, hsa-miR-7156-5p, hsa-miR-4437, hsa-miR-616-3p, hsa-miR-3119, hsa-miR-4279, hsa-miR-1909-3p, hsa-miR-10b-5p,
hsa-miR-4760-5p, hsa-miR-4711-5p, hsa-miR-16-2-3p, hsa-miR-539-5p, hsa-miR-4319, hsa-miR-4659b-3p, hsa-miR-4643, hsa-miR-1185-2-3p, hsa-miR-3667-5p, hsa-miR-3176, hsa-miR-671-5p, hsa-miR-3612, hsa-miR-8485, hsa-miR-4438, hsa-miR-6842-5p, hsa-miR-7515, hsa-miR-550a-3p, hsa-miR-6512-3p, hsa-miR-6821-3p, hsa-miR-128-2-5p, hsa-miR-32-3p, hsa-miR-548an, hsa-miR-383-5p, hsa-miR-520e-3p, hsa-miR-4499,
hsa-miR-1277-5p, hsa-miR-28-5p, hsa-miR-411-5p, hsa-miR-548s, hsa-miR-4472, hsa-miR-3714, hsa-miR-1304-3p, hsa-miR-4539, hsa-miR-4639-5p, hsa-miR-454-5p, hsa-miR-18a-3p, hsa-miR-203b-5p, hsa-miR-4425, hsa-miR-4782-5p, hsa-miR-5587-5p, hsa-miR-6741-5p, hsa-miR-4781-3p, hsa-miR-6500-3p, hsa-miR-4301, hsa-miR-3974, hsa-miR-5692c, hsa-miR-8077, hsa-miR-770-5p, hsa-miR-4638-5p, hsa-miR-6855-5p,
hsa-miR-340-5p, hsa-miR-6839-5p, hsa-miR-6746-5p, hsa-miR-3925-5p, hsa-miR-4729, hsa-miR-4280, hsa-miR-3675-3p, hsa-miR-526a-5p, hsa-miR-6770-5p, hsa-miR-1249-3p, hsa-miR-3929, hsa-miR-3663-5p, hsa-miR-548w, hsa-miR-26b-5p, hsa-miR-4468, hsa-miR-6792-5p, hsa-miR-6721-5p, hsa-miR-3920, hsa-miR-6513-3p, hsa-miR-132-3p, hsa-miR-603, hsa-miR-1180-3p, hsa-miR-454-3p, hsa-miR-548ap-5p, hsa-miR-6878-5p,
hsa-miR-3163, hsa-miR-567, hsa-miR-421, hsa-miR-7112-3p, hsa-let-7f-5p, hsa-miR-2278, hsa-miR-7106-5p, hsa-miR-323a-5p, hsa-miR-4633-5p, hsa-miR-15b-5p, hsa-miR-548j-3p, hsa-miR-6817-3p, hsa-miR-210-5p, hsa-miR-1296-5p, hsa-miR-4782-3p, hsa-miR-7160-5p, hsa-miR-195-3p, hsa-miR-576-5p, hsa-miR-548ae-5p, hsa-miR-6768-5p, hsa-miR-8086, hsa-miR-6880-5p, hsa-miR-520h, hsa-miR-6501-3p, hsa-miR-548ar-5p,
hsa-miR-3148, hsa-miR-6783-3p, hsa-miR-939-3p, hsa-miR-26a-1-3p, hsa-miR-4633-3p, hsa-miR-25-5p, hsa-miR-128-3p, hsa-let-7c-3p, hsa-miR-4489, hsa-miR-7151-3p, hsa-miR-1286, hsa-miR-4793-3p, hsa-miR-6782-5p, hsa-miR-625-3p, hsa-miR-1283, hsa-miR-6795-3p, hsa-miR-6891-3p, hsa-miR-642a-3p, hsa-miR-1245b-5p, hsa-miR-4668-3p, hsa-miR-4728-3p, hsa-miR-4666a-5p, hsa-miR-302c-5p, hsa-miR-5581-5p, hsa-miR-497-3p,
hsa-miR-4524a-3p, hsa-miR-181c-5p, hsa-miR-4642, hsa-miR-3686, hsa-miR-3926, hsa-miR-548a-3p, hsa-miR-6799-5p, hsa-miR-3185, hsa-miR-4766-3p, hsa-miR-3616-5p, hsa-miR-8082, hsa-miR-4478, hsa-miR-548l, hsa-miR-4743-5p, hsa-miR-6514-3p, hsa-miR-3665, hsa-miR-6499-3p, hsa-miR-646, hsa-miR-548c-5p, hsa-miR-548av-3p, hsa-miR-3667-3p, hsa-miR-625-5p, hsa-miR-4700-5p, hsa-miR-548ar-3p, hsa-miR-4732-5p,
hsa-miR-16-5p, hsa-miR-6787-5p, hsa-miR-935, hsa-miR-6733-3p, hsa-miR-6128, hsa-miR-3155a, hsa-miR-2115-3p, hsa-miR-4711-3p, hsa-miR-508-5p, hsa-miR-23b-5p, hsa-miR-2861, hsa-miR-548at-3p, hsa-miR-1-5p, hsa-miR-548ak, hsa-miR-4514, hsa-miR-6832-5p, hsa-miR-361-5p, hsa-miR-605-3p, hsa-miR-1288-5p, hsa-miR-4531, hsa-miR-6088, hsa-miR-107, hsa-miR-378j, hsa-miR-769-5p, hsa-miR-3928-5p,
hsa-miR-3122, hsa-miR-548as-3p, hsa-miR-6736-3p, hsa-miR-192-5p, hsa-miR-4801, hsa-miR-6876-5p, hsa-miR-6870-5p, hsa-let-7i-3p, hsa-miR-126-5p, hsa-miR-1913, hsa-miR-6736-5p, hsa-miR-302d-5p, hsa-miR-3679-3p, hsa-miR-7110-3p, hsa-miR-548aq-5p, hsa-miR-30b-5p, hsa-miR-6726-3p, hsa-miR-6740-3p, hsa-miR-6756-3p, hsa-miR-6741-3p, hsa-miR-5706, hsa-miR-6815-3p, hsa-miR-219a-1-3p, hsa-miR-4435, hsa-miR-6838-5p,
hsa-miR-6818-5p, hsa-miR-6766-5p, hsa-miR-143-3p, hsa-miR-548ae-3p, hsa-miR-3678-3p, hsa-miR-513a-3p, hsa-miR-4313, hsa-miR-4695-3p, hsa-miR-8073, hsa-let-7b-5p, hsa-miR-4797-5p, hsa-miR-873-3p, hsa-miR-6774-5p, hsa-miR-29a-3p, hsa-miR-338-5p, hsa-miR-3186-5p, hsa-miR-302c-3p, hsa-let-7f-2-3p, hsa-miR-4716-5p, hsa-miR-6079, hsa-miR-891b, hsa-miR-484, hsa-miR-3118, hsa-miR-4775, hsa-miR-5685,
hsa-miR-6887-3p, hsa-miR-6780b-5p, hsa-miR-4768-3p, hsa-miR-2117, hsa-miR-6765-3p, hsa-miR-676-5p, hsa-miR-3160-5p, hsa-miR-1324, hsa-miR-3140-5p, hsa-miR-7847-3p, hsa-miR-3689d, hsa-miR-548x-3p, hsa-miR-548e-3p, hsa-miR-6512-5p, hsa-miR-4693-3p, hsa-miR-4311, hsa-miR-6742-3p, hsa-miR-190a-3p, hsa-miR-513b-5p, hsa-miR-1197, hsa-miR-606, hsa-miR-124-5p, hsa-miR-548o-3p, hsa-miR-4510, hsa-miR-548ab,
hsa-miR-6083, hsa-miR-20b-5p, hsa-miR-6516-3p, hsa-miR-505-3p, hsa-miR-27a-3p, hsa-miR-4635, hsa-miR-4284, hsa-miR-122-5p, hsa-miR-519c-3p, hsa-miR-375-3p, hsa-miR-140-5p, hsa-miR-548bb-5p, hsa-miR-3662, hsa-miR-374a-5p, hsa-miR-5683, hsa-miR-1264, hsa-miR-6752-5p, hsa-let-7e-5p, hsa-miR-491-3p, hsa-miR-7977, hsa-miR-675-5p, hsa-miR-6825-5p, hsa-miR-1910-3p, hsa-miR-125a-5p, hsa-miR-6883-3p,
hsa-miR-640, hsa-miR-4443, hsa-miR-6513-5p, hsa-miR-196b-5p, hsa-miR-151a-3p, hsa-miR-30d-5p, hsa-miR-3194-5p, hsa-miR-4719, hsa-miR-767-5p, hsa-miR-550b-2-5p, hsa-miR-3190-3p, hsa-miR-888-5p, hsa-miR-548g-5p, hsa-miR-548a-5p, hsa-miR-543, hsa-miR-155-5p, hsa-miR-519a-3p, hsa-miR-4650-5p, hsa-miR-548b-5p, hsa-miR-6872-3p, hsa-miR-1256, hsa-miR-450a-1-3p, hsa-miR-520b-3p, hsa-miR-142-3p, hsa-miR-4283,
hsa-miR-6750-5p, hsa-miR-154-5p, hsa-miR-519b-5p, hsa-miR-607, hsa-miR-548p, hsa-miR-1307-3p, hsa-miR-489-3p, hsa-miR-3916, hsa-miR-6776-5p, hsa-miR-4749-5p, hsa-miR-139-3p, hsa-miR-4706, hsa-miR-3147, hsa-miR-6885-3p, hsa-miR-3167, hsa-miR-3142, hsa-miR-582-5p, hsa-miR-369-3p, hsa-miR-3151-3p, hsa-miR-548aj-5p, hsa-miR-372-5p, hsa-miR-6845-5p, hsa-miR-6892-5p, hsa-miR-1912-3p, hsa-miR-485-5p,
hsa-miR-659-5p, hsa-miR-514a-3p, hsa-miR-3614-3p, hsa-miR-1207-5p, hsa-miR-4429, hsa-miR-215-3p, hsa-miR-33a-3p, hsa-miR-200a-3p, hsa-miR-7109-5p, hsa-miR-520d-3p, hsa-miR-6833-3p, hsa-miR-2116-3p, hsa-miR-6771-5p, hsa-miR-1298-3p, hsa-miR-627-5p, hsa-miR-324-3p, hsa-miR-455-3p, hsa-miR-3941, hsa-miR-3922-3p, hsa-miR-4517, hsa-miR-3120-3p, hsa-miR-6889-3p, hsa-miR-548d-5p, hsa-miR-766-3p, hsa-miR-218-5p,
hsa-miR-5189-3p, hsa-miR-2110, hsa-miR-4294, hsa-miR-5692b, hsa-miR-924, hsa-miR-6738-3p, hsa-miR-6837-3p, hsa-miR-519a-5p, hsa-miR-4765, hsa-miR-7-5p, hsa-miR-101-5p, hsa-miR-34a-5p, hsa-miR-1238-3p, hsa-miR-215-5p, hsa-miR-4783-5p, hsa-miR-548aa, hsa-miR-520a-5p, hsa-miR-616-5p, hsa-miR-6887-5p, hsa-miR-548ah-5p, hsa-miR-6806-5p, hsa-miR-6864-3p, hsa-miR-4684-5p, hsa-miR-96-5p, hsa-miR-371b-5p,
hsa-miR-6805-5p, hsa-miR-331-3p, hsa-miR-3134, hsa-miR-378a-5p, hsa-miR-6890-3p, hsa-miR-548ay-3p, hsa-miR-586, hsa-miR-3940-5p, hsa-miR-8060, hsa-miR-134-5p, hsa-miR-1179, hsa-miR-4712-3p, hsa-miR-630, hsa-miR-1227-3p, hsa-miR-6124, hsa-miR-4424, hsa-miR-486-3p, hsa-miR-382-5p, hsa-miR-545-3p, hsa-miR-6801-5p, hsa-miR-4421, hsa-miR-7853-5p, hsa-miR-1299, hsa-miR-4746-3p, hsa-miR-5700,
hsa-miR-7856-5p, hsa-miR-409-3p, hsa-miR-483-3p, hsa-miR-6882-5p, hsa-miR-6860, hsa-miR-9500, hsa-miR-4433b-3p, hsa-miR-4501, hsa-miR-5196-5p, hsa-miR-7-2-3p, hsa-miR-21-5p, hsa-miR-548au-5p, hsa-miR-493-5p, hsa-miR-575, hsa-miR-324-5p, hsa-miR-4533, hsa-miR-6871-3p, hsa-miR-670-5p, hsa-miR-124-3p, hsa-miR-194-5p, hsa-miR-550a-3-5p, hsa-miR-4751, hsa-let-7c-5p, hsa-miR-4458, hsa-miR-211-3p,
hsa-miR-498-5p, hsa-miR-4763-5p, hsa-miR-3680-5p, hsa-miR-365a-3p, hsa-miR-548az-3p, hsa-miR-4727-5p, hsa-miR-4651, hsa-miR-339-5p, hsa-miR-374b-5p, hsa-miR-4690-3p, hsa-miR-520c-3p, hsa-miR-765, hsa-miR-891a-5p, hsa-miR-3180-3p, hsa-miR-181a-5p, hsa-miR-5089-5p, hsa-miR-19a-5p, hsa-let-7g-3p, hsa-miR-328-3p, hsa-miR-6890-5p, hsa-miR-367-3p, hsa-miR-335-5p, hsa-miR-410-3p, hsa-miR-551b-5p, hsa-miR-6873-3p,
hsa-miR-3164, hsa-miR-4708-5p, hsa-miR-1205, hsa-miR-6895-3p, hsa-miR-6782-3p, hsa-miR-6769a-3p, hsa-miR-3136-5p, hsa-miR-4329, hsa-miR-4262, hsa-miR-3614-5p, hsa-miR-542-3p, hsa-miR-4789-5p, hsa-miR-1236-3p, hsa-miR-3127-3p, hsa-miR-590-3p, hsa-miR-1910-5p, hsa-miR-6778-3p, hsa-miR-4295, hsa-miR-619-5p, hsa-miR-6503-3p, hsa-miR-3154, hsa-miR-1236-5p, hsa-miR-4727-3p, hsa-miR-876-3p, hsa-miR-513b-3p,
hsa-miR-3609, hsa-miR-7850-5p, hsa-miR-4318, hsa-miR-125b-5p, hsa-miR-588, hsa-miR-4756-3p, hsa-miR-1305, hsa-miR-362-3p, hsa-miR-574-3p, hsa-miR-4441, hsa-miR-9-5p, hsa-miR-4536-3p, hsa-miR-548ap-3p, hsa-miR-93-5p, hsa-miR-4794, hsa-miR-4731-5p, hsa-miR-8061, hsa-miR-4722-5p, hsa-miR-4482-5p, hsa-miR-7110-5p, hsa-miR-4537, hsa-miR-1237-3p, hsa-miR-4713-5p, hsa-miR-122b-5p, hsa-miR-548ah-3p,
hsa-miR-1285-3p, hsa-miR-6781-3p, hsa-miR-6742-5p
